Organism: Homo sapiens
Source: Probes & Drugs

Targets (9):
- ACVR1B (activin A receptor type 1B): inhibitor; biochemical pActivity 8.25
- ACVR2B (activin A receptor type 2B): inhibitor; biochemical pActivity 6.07
- CSNK1A1 (casein kinase 1 alpha 1): inhibitor; biochemical pActivity 5.76
- OPA1 (OPA1 mitochondrial dynamin like GTPase): inhibitor; biochemical pActivity 5.8
- PRKD2 (protein kinase D2): inhibitor; biochemical pActivity 6.42
- PRKD3 (protein kinase D3): inhibitor; biochemical pActivity 6.42
- RIPK2 (receptor interacting serine/threonine kinase 2): inhibitor; biochemical pActivity 6.11
- TGFBR1 (transforming growth factor beta receptor 1): inhibitor; biochemical pActivity 8.39; cellular pActivity 6.66
- TGFBR2 (transforming growth factor beta receptor 2): inhibitor; biochemical pActivity 5.97

Compound: GW777257X
